Gene set: warfarin
Species: Homo sapiens
Database: Harmonizome dataset GeneRIF Biological Term Annotations
Description: A hydroxycoumarin that is 4-hydroxycoumarin which is substituted at position 3 by a 1-phenyl-3-oxo-1-butyl group. (Chemical Entities of Biological Interest Ontology, CHEBI_10033)
Set type: biological term
Association: gene-biological term associations from literature-supported statements describing functions of genes
Measurement: association by literature curation

Genes (19):
ABCB1, ALB, APOE, CRP, CYP2C19, CYP2C9, CYP3A4, CYP4F2, EPHX1, F2, F5, GGCX, NQO1, PROC, PRRG2, THBD, VKORC1, VKORC1L1, YAP1
